Gene set: Lobulated Tongue
Species: Homo sapiens
Database: Harmonizome dataset DisGeNET Gene-Disease Associations
Description: Multiple indentations and/or elevations on the edge and/or surface of the tongue producing an irregular surface contour. (Human Phenotype Ontology, HP_0000180)
Link: https://www.disgenet.org/browser/0/1/0/C0431564
Set type: disease
Association: gene-disease associations curated from genetic association studies
Measurement: genetic association by data aggregation from genome-wide association and other genetic association studies

Genes (14):
- C2CD3 (C2 domain containing 3 centriole elongation regulator)
- KIAA0753 (KIAA0753)
- OFD1 (OFD1 centriole and centriolar satellite protein)
- PDE6D (phosphodiesterase 6D)
- RET (ret proto-oncogene)
- TMEM216 (transmembrane protein 216)
- KIF7 (kinesin family member 7)
- CEP120 (centrosomal protein 120)
- MKS1 (MKS transition zone complex subunit 1)
- CPLANE1 (ciliogenesis and planar polarity effector complex subunit 1)
- FAM149B1 (family with sequence similarity 149 member B1)
- TMEM231 (transmembrane protein 231)
- TCTN3 (tectonic family member 3)
- DDX59 (DEAD-box helicase 59)
